Thermoclostridium stercorarium subsp. stercorarium DSM 8532: curated Gene Ontology annotations
Source: UniProt-GOA
Evidence codes: ISS sequence or structural similarity

pectate lyase activity (molecular function, GO:0030570)
- pelX (Pectate disaccharide-lyase PelX): enables, ISS

extracellular region (cellular component, GO:0005576)
- pelX: located in, ISS
